# negative regulation of phosphatase activity (GO:0010923)

Organism: Caenorhabditis elegans
Source: WormEnrichr library Coexpression Predicted GO Biological Process 2018
Set type: genes predicted for the term from their co-expression with genes already linked to it

Genes (36):
- ari-1.4 (Ariadne domain-containing protein;RBR-type E3 ubiquitin transferase)
- asfl-1 (putative histone chaperone asf-1-like protein)
- atx-3 (Ataxin-3 homolog)
- blos-1 (Biogenesis of lysosome-related organelles complex 1 subunit 1)
- blos-4 (Biogenesis of lysosome-related organelles complex 1 subunit 4)
- C01A2.4 (Charged multivesicular body protein 2b)
- C49H3.4 (Sm domain-containing protein)
- com-1 (DNA endonuclease activator Ctp1 C-terminal domain-containing protein)
- csn-5 (COP9 signalosome complex subunit 5)
- dxbp-1 (DNA/RNA-binding protein Kin17 WH-like domain-containing protein)
- emr-1 (Emerin homolog 1)
- exos-3 (Exosome complex component RRP40)
- F29A7.6 (Protein F29A7.6)
- fem-3 (Sex-determination protein fem-3)
- gfl-1 (YEATS domain-containing protein)
- gtf-2H3 (General transcription factor IIH subunit 3)
- idi-1 (isopentenyl-diphosphate Delta-isomerase)
- lgg-3 (Ubiquitin-like protein atg-12)
- lsm-1 (U6 snRNA-associated Sm-like protein LSm1)
- lsm-6 (U6 snRNA-associated Sm-like protein LSm6)
- lsm-7 (U6 snRNA-associated Sm-like protein LSm7)
- mxl-2 (Max-like protein homolog 2)
- nxt-1 (NTF2-related export protein)
- phip-1 (Sex-regulated protein janus-B)
- psf-2 (putative DNA replication complex GINS protein PSF2)
- R02D3.8 (Exonuclease domain-containing protein)
- R05H5.4 (Tyrosine-protein kinase)
- rab-6.1 (Ras-related protein rab-6.1)
- spr-2 (Suppressor of presenilin-2)
- swah-1 (ANK_REP_REGION domain-containing protein)
- tac-1 (Transforming acid coiled-coil-containing protein 1)
- taf-13 (Transcription initiation factor TFIID subunit 13)
- tdpt-1 (5'-tyrosyl-DNA phosphodiesterase)
- trpp-4 (Trafficking protein particle complex subunit)
- xpa-1 (XPA C-terminal domain-containing protein)
- ZK512.4 (Signal recognition particle 9 kDa protein)
